Organism: Mus musculus
Source: Enrichr library MGI Mammalian Phenotype Level 4 2024
Set type: genes associated with a phenotype
Resource: http://www.informatics.jax.org/

Genes (78):
Memo1, Dnaaf4, Hdac4, Ptch1, Ryr1, Hydin, Pth1r, Htt, Strada, Csf1, Col2a1, Arl6, Psip1, Mboat7, Fkrp, Erf, Gtf2ird1, Napa, Six2, Ankrd11, Sox9, Cfap45, Adamtsl2, Wwp2, Fgfr2,
Nfix, Trip11, Bicd2, Hspg2, Nme7, Jhy, Pfas, Pthlh, Tnfrsf11a, Phex, Col27a1, Hnrnph2, Cfap70, Llgl1, Cetn2, Fgfr3, Ptpn9, Odad3, Dlg1, Nme5, Cdon, Pdcd6ip, Tcof1, Fos, Papss2,
Stk36, Rsph9, Dscam, Ihh, Npr2, Rnd3, Ulk4, Dnah5, Tyrp1, Sh3pxd2b, Ctnnb1, Ltbp3, Nek1, Fgfrl1, Ccn2, TP53BP2, Csf1r, Myh10, Npr3, Itgb1bp1, Mmp14, Mks1, Pygo2, Kif6, Trp73,
Chst11, Mir140, Gldc

Set: Domed Cranium MP:0000440
